Proteus syndrome
Saccharomyces cerevisiae S288C, Alliance of Genome Resources disease annotations

A syndrome characterized by highly variable, progressive features including asymmetric and disproportionate overgrowth of body parts, connective tissue nevi, epidermal nevi, dysregulated adipose tissue, vascular malformations, dysmorphic facies with seizures or intellectual disability, and tumors that has material basis in mosaicism for a somatic activating mutation in the AKT1 gene on chromosome 14q32.3. There is significant risk of deep vein thrombosis.

Identifier: DOID:13482
Synonyms: Elephant Man Disease; partial gigantism of hands and feet, nevi, hemihypertrophy, and macrocephaly; Proteus like syndrome
Parent terms: is a bone development disease; is a syndrome; is a Congenital Limb Deformities; is a Multiple Abnormalities
Evidence codes: IEA electronic annotation

Associated genes (1):
- SCH9 (serine/threonine protein kinase SCH9): implicated via orthology, IEA based on AKT1 (Hsa), Akt1 (Mmu)
